Set: TG(24:0/22:4(7Z,10Z,13Z,16Z)/20:3n6)
Species: Homo sapiens
Database: Harmonizome dataset HMDB Metabolites of Enzymes
Link: http://www.hmdb.ca/metabolites/HMDB47521
Set type: metabolite
Association: protein-metabolite associations by manual literature curation
Measurement: association by literature curation

Genes (34):
APOA1, APOA4, APOA5, APOB, APOC3, APOE, CD36, CEL, CES1, CETP, CPT1A, CPT1B, CPT2, DGAT1, DGAT2, LIPA, LIPC, LIPE, LIPF, LIPG, LPL, MGLL, MOGAT1, MOGAT2, MOGAT3,
MTTP, P4HB, PLB1, PNLIP, PNLIPRP1, PNLIPRP2, PNPLA3, PNPLA4, SLC27A1
